Organism: Mus musculus (genes given as human orthologs)
Source: Harmonizome dataset MPO Gene-Phenotype Associations
Set type: phenotype
Association: gene-phenotype associations from phenotyping studies of knockout mice
Measurement: association by various assays depending on phenotype

Genes (16):
- ARSB (arylsulfatase B)
- CITED2 (Cbp/p300 interacting transactivator with ED-rich tail 2)
- EGFR (epidermal growth factor receptor)
- EPHA3 (EPH receptor A3)
- ERBB3 (erb-b2 receptor tyrosine kinase 3)
- FGFRL1 (fibroblast growth factor receptor like 1)
- GATA4 (GATA binding protein 4)
- GJA1 (gap junction protein alpha 1)
- HEY2 (hes related family bHLH transcription factor with YRPW motif 2)
- IDUA (alpha-L-iduronidase)
- KLF3 (KLF transcription factor 3)
- LOX (lysyl oxidase)
- MUS81 (MUS81 structure-specific endonuclease subunit)
- NFATC1 (nuclear factor of activated T cells 1)
- PLCE1 (phospholipase C epsilon 1)
- SEMA3C (semaphorin 3C)

Gene list: abnormal cardiac valve physiology
Link: http://www.informatics.jax.org/searches/Phat.cgi?id=MP:0011926
